GO term: response to cadmium ion
Species: Sus scrofa
Database: Gene Ontology annotations
Description: Any process that results in a change in state or activity of a cell or an organism (in terms of movement, secretion, enzyme production, gene expression, etc.) as a result of a cadmium (Cd) ion stimulus.
Identifier: GO:0046686
Synonyms: response to cadmium
Parent terms: is a response to metal ion
Child terms with annotated genes: cellular response to cadmium ion (18); stress response to cadmium ion (3)
Aspect: biological process
Evidence codes: IEA electronic annotation

Genes annotated directly (2):
- SLC34A1 (solute carrier family 34 member 1): involved in, IEA
- HAAO (3-hydroxyanthranilate 3,4-dioxygenase): involved in, IEA

Further genes annotated to more specific terms (18):
- MT4 (metallothionein 4)
- HMOX1 (heme oxygenase 1)
- MT1E (metallothionein-1E-like)
- DAXX (death domain associated protein)
- SUMO1 (small ubiquitin like modifier 1)
- A0A287AI89
- MT1C
- MT1D (metallothionein-1E)
- LOC102166944
- SLC39A8 (solute carrier family 39 member 8)
- SLC11A1 (solute carrier family 11 member 1)
- MT1A (metallothionein 1A)
- MT1F
- MT3 (metallothionein 3)
- ABCB6 (ATP binding cassette subfamily B member 6)
- HSF1 (heat shock transcription factor 1)
- MT2B
- MT-2B (metallothionein-2A)
